# Acute disseminated encephalomyelitis

Organism: Homo sapiens
Source: Enrichr library Rare Diseases GeneRIF Gene Lists
Set type: genes associated with a disease
Resource: https://www.ncbi.nlm.nih.gov/gene/about-generif

Genes (12):
HMOX1, SCN1A, HLA-DRB1, CFI, GFAP, MOG, HLA-DQB1, HLA-DPA1, EIF2B1, RANBP2, HLA-DQA1, HLA-B
